Organism: Candida albicans SC5314
Source: Gene Ontology annotations
Aspect: biological process
Evidence codes: IEA electronic annotation

Genes annotated directly (1):
- ENG1 (endo-1,3(4)-beta-glucanase): acts upstream of or within, IEA

GO term: primary cell septum disassembly
Dissolution of the primary septum during cell separation.
Identifier: GO:0030994
Synonyms: hydrolysis of primary cell septum; primary cell septum hydrolysis
Parent terms: is a cellular component disassembly; part of septum digestion after cytokinesis
